# POMT2-related limb-girdle muscular dystrophy R14

Organism: Homo sapiens
Source: Orphanet rare diseases and associated genes

A form of limb-girdle muscular dystrophy characterized by proximal weakness (manifesting as slowness in running) presenting in infancy, along with calf hypertrophy, mild lordosis, scapular winging and normal intelligence (or mild intellectual disability).

Associated genes (1):
- POMT2 (protein O-mannosyltransferase 2): disease-causing germline mutation(s), PMID:20301582

Identifier: ORPHA:206559
Parent terms: is a Disorder of O-mannosylglycan synthesis; is a Congenital disorder of glycosylation with neurological involvement; is a Autosomal recessive limb-girdle muscular dystrophy; is a Qualitative or quantitative defects of protein O-mannosyltransferase 2; is a Rare syndromic intellectual disability without multiple congenital anomalies/dysmorphic syndrome
